guanine transmembrane transporter activity
Escherichia coli K-12, Gene Ontology annotations

Enables the transfer of guanine, 2-amino-6-hydroxypurine, from one side of a membrane to the other.

Identifier: GO:0015208
Parent terms: is a purine nucleobase transmembrane transporter activity
Aspect: molecular function
Evidence codes: IBA biological aspect of ancestor; IDA direct assay; IMP mutant phenotype

Genes annotated directly (2):
- ghxQ (guanine/hypoxanthine transporter GhxQ): enables, IDA PMID:24214977; IBA
- ghxP (guanine/hypoxanthine transporter GhxP): enables, IMP PMID:24214977; IBA
